respiratory syncytial virus infectious disease
Mus musculus, Alliance of Genome Resources disease annotations

A viral infectious disease that results in infection located in upper respiratory tract or located in lower respiratory tract, has material basis in Human respiratory syncytial virus (Orthopneumovirus hominis), which is transmitted by droplet spread of nasal secretions from an infected person while coughing or sneezing, or transmitted by contaminated fomites. The infection has symptom runny nose, has symptom fever, has symptom cough, has symptom wheezing, and has symptom respiratory distress.

Identifier: DOID:1273
Synonyms: respiratory syncytial virus; respiratory syncytial virus infection; RSV; RSV infection; RSV infectious disease
Parent terms: is a Pneumovirus Infections; is a Respiratory Tract Infections; is a viral infectious disease
Evidence codes: IEA electronic annotation

Associated genes (45):
- Ace2 (angiotensin converting enzyme 2): implicated via orthology, IEA based on ACE2 (Hsa)
- Ccl17 (C-C motif chemokine ligand 17): marker via orthology, IEA based on CCL17 (Hsa)
- Ccr5 (C-C motif chemokine receptor 5): marker via orthology, IEA based on CCR5 (Hsa)
- Cd28 (CD28 antigen): marker via orthology, IEA based on CD28 (Hsa)
- Gc (vitamin D binding protein): implicated via orthology, IEA based on GC (Hsa)
- H2-D1 (histocompatibility 2, D region locus 1): marker via orthology, IEA based on HLA-G (Hsa)
- H2-K1 (histocompatibility 2, K1, K region): marker via orthology, IEA based on HLA-G (Hsa)
- H2-L (histocompatibility 2, D region locus L): marker via orthology, IEA based on HLA-G (Hsa)
- H2-Q1 (histocompatibility 2, Q region locus 1): marker via orthology, IEA based on HLA-G (Hsa)
- H2-Q10 (histocompatibility 2, Q region locus 10): marker via orthology, IEA based on HLA-G (Hsa)
- H2-Q2 (histocompatibility 2, Q region locus 2): marker via orthology, IEA based on HLA-G (Hsa)
- H2-Q4 (histocompatibility 2, Q region locus 4): marker via orthology, IEA based on HLA-G (Hsa)
- H2-Q6 (histocompatibility 2, Q region locus 6): marker via orthology, IEA based on HLA-G (Hsa)
- H2-Q7 (histocompatibility 2, Q region locus 7): marker via orthology, IEA based on HLA-G (Hsa)
- H2-Q8 (histocompatibility 2, Q region locus 8): marker via orthology, IEA based on HLA-G (Hsa)
- H2-T23 (histocompatibility 2, T region locus 23): marker via orthology, IEA based on HLA-G (Hsa)
- Icam1 (intercellular adhesion molecule 1): marker via orthology, IEA based on ICAM1 (Hsa)
- Ifng (interferon gamma): marker via orthology, IEA based on IFNG (Hsa)
- Il10 (interleukin 10): marker via orthology, IEA based on IL10 (Hsa)
- Il17a (interleukin 17A): marker via orthology, IEA based on IL17A (Hsa)
- Il18 (interleukin 18): implicated via orthology, IEA based on IL18 (Hsa)
- Il5ra (interleukin 5 receptor, alpha): marker via orthology, IEA based on IL5RA (Hsa)
- Il6 (interleukin 6): marker via orthology, IEA based on IL6 (Hsa)
- Il9 (interleukin 9): implicated via orthology, IEA based on IL9 (Hsa)
- Irf1 (interferon regulatory factor 1): marker via orthology, IEA based on Irf1 (Rno)
- Marco (macrophage receptor with collagenous structure): implicated via orthology, IEA based on MARCO (Hsa)
- Mill1 (MHC I like leukocyte 1): implicated via orthology, IEA based on MICA (Hsa)
- Mill2 (MHC I like leukocyte 2): implicated via orthology, IEA based on MICA (Hsa)
- Mx1 (MX dynamin-like GTPase 1): implicated via orthology, IEA based on MX1 (Hsa)
- Mx2 (MX dynamin-like GTPase 2): implicated via orthology, IEA based on MX1 (Hsa)
- Ngf (nerve growth factor): marker via orthology, IEA based on Ngf (Rno)
- Ngfr (nerve growth factor receptor (TNFR superfamily, member 16)): marker via orthology, IEA based on Ngfr (Rno)
- Nos2 (nitric oxide synthase 2, inducible): marker via orthology, IEA based on Nos2 (Rno)
- Pdcd1 (programmed cell death 1): marker via orthology, IEA based on PDCD1 (Hsa)
- Rsad2 (radical S-adenosyl methionine domain containing 2): implicated via orthology, IEA based on RSAD2 (Hsa)
- Sftpa1 (surfactant associated protein A1): implicated via orthology, IEA based on SFTPA1 (Hsa) | marker via orthology, IEA based on SFTPA1 (Hsa)
- Sftpb (surfactant associated protein B): marker via orthology, IEA based on SFTPB (Hsa) | implicated via orthology, IEA based on SFTPB (Hsa)
- Sftpc (surfactant associated protein C): implicated via orthology, IEA based on SFTPC (Hsa)
- Sftpd (surfactant associated protein D): marker via orthology, IEA based on SFTPD (Hsa) | implicated via orthology, IEA based on SFTPD (Hsa)
- Tac1 (tachykinin 1): marker via orthology, IEA based on Tac1 (Rno)
- Tacr1 (tachykinin receptor 1): marker via orthology, IEA based on Tacr1 (Rno)
- Tlr4 (toll-like receptor 4): implicated via orthology, IEA based on TLR4 (Hsa)
- Tlr7 (toll-like receptor 7): marker via orthology, IEA based on TLR7 (Hsa)
- Tlr8 (toll-like receptor 8): marker via orthology, IEA based on TLR8 (Hsa) | implicated via orthology, IEA based on TLR8 (Hsa)
- Tslp (thymic stromal lymphopoietin): marker via orthology, IEA based on TSLP (Hsa)
